Compound: AAPK-25
Species: Homo sapiens
Database: Probes & Drugs

Targets (33):
- AURKA (aurora kinase A): biochemical pActivity 7.64
- AURKB (aurora kinase B): biochemical pActivity 7.11
- AURKC (aurora kinase C): biochemical pActivity 6.54
- CCND1 (cyclin D1): biochemical pActivity 5.1
- CCND3 (cyclin D3): biochemical pActivity 5.1
- CDK1 (cyclin dependent kinase 1): biochemical pActivity 5.1
- CDK10 (cyclin dependent kinase 10): biochemical pActivity 5.1
- CDK12 (cyclin dependent kinase 12): biochemical pActivity 5.1
- CDK19 (cyclin dependent kinase 19): biochemical pActivity 5.1
- CDK2 (cyclin dependent kinase 2): biochemical pActivity 5.1
- CDK20 (cyclin dependent kinase 20): biochemical pActivity 5.1
- CDK3 (cyclin dependent kinase 3): biochemical pActivity 5.1
- CDK4 (cyclin dependent kinase 4): biochemical pActivity 5.1
- CDK5 (cyclin dependent kinase 5): biochemical pActivity 5.1
- CDK6 (cyclin dependent kinase 6): biochemical pActivity 5.1
- CDK7 (cyclin dependent kinase 7): biochemical pActivity 5.1
- CDK8 (cyclin dependent kinase 8): biochemical pActivity 5.1
- CDK9 (cyclin dependent kinase 9): biochemical pActivity 5.1
- MAPK1 (mitogen-activated protein kinase 1): biochemical pActivity 5.27
- MAPK15 (mitogen-activated protein kinase 15): biochemical pActivity 5.27
- MAPK3 (mitogen-activated protein kinase 3): biochemical pActivity 5.27
- MAPK4 (mitogen-activated protein kinase 4): biochemical pActivity 5.27
- MAPK6 (mitogen-activated protein kinase 6): biochemical pActivity 5.27
- MAPK7 (mitogen-activated protein kinase 7): biochemical pActivity 5.27
- PIK3C2B (phosphatidylinositol-4-phosphate 3-kinase catalytic subunit type 2 beta): biochemical pActivity 5.15
- PIK3C2G (phosphatidylinositol-4-phosphate 3-kinase catalytic subunit type 2 gamma): biochemical pActivity 5.15
- PIK3CA (phosphatidylinositol-4,5-bisphosphate 3-kinase catalytic subunit alpha): biochemical pActivity 5.15
- PIK3CB (phosphatidylinositol-4,5-bisphosphate 3-kinase catalytic subunit beta): biochemical pActivity 5.15
- PIK3CD (phosphatidylinositol-4,5-bisphosphate 3-kinase catalytic subunit delta): biochemical pActivity 5.15
- PIK3CG (phosphatidylinositol-4,5-bisphosphate 3-kinase catalytic subunit gamma): biochemical pActivity 5.15
- PLK1 (polo like kinase 1): biochemical pActivity 7.26
- PLK2 (polo like kinase 2): biochemical pActivity 6.57
- PLK3 (polo like kinase 3): biochemical pActivity 6.34
